# lyase activity

Organism: Macaca mulatta
Source: Gene Ontology annotations
Aspect: molecular function
Evidence codes: IEA electronic annotation

Catalysis of the cleavage of C-C, C-O, C-N and other bonds by other means than by hydrolysis or oxidation, or conversely adding a group to a double bond. They differ from other enzymes in that two substrates are involved in one reaction direction, but only one in the other direction. When acting on the single substrate, a molecule is eliminated and this generates either a new double bond or a new ring.

Genes annotated directly: enables, IEA (14):
GLDC DERA FH HOGA1 TSEN34 NEIL1 TSEN2 NPL MOCOS HACL1 POLB NEIL2 PTGES2 ACOD1

Further genes annotated to more specific terms (167):
A0A1D5QVF7, A0A5F8AC01, ACMSD, ACO1, ACO2, ADCY1, ADCY10, ADCY2, ADCY3, ADCY4, ADCY5, ADCY6, ADCY7, ADCY8, ADCY9, ADSL, ALAD, ALDOA, ALDOB, ALDOC, ALKBH1, ALOX5AP, AMD1, APIP, ASL,
AUH, AZIN1, CA1, CA10, CA11, CA12, CA13, CA14, CA2, CA3, CA4, CA5A, CA5B, CA6, CA7, CA8, CA9, CBS, CD38, CDYL, CENPV, CENPVL3, CHAC1, CHAC2, CLYBL,
COQ4, CSAD, CTH, CYP1A1, CYP1A2, CYP1D1, CYP2S1, DDC, DDT, DGLUCY, ECHDC1, ECHDC2, ECHDC3, ECHS1, EHHADH, ENO1, ENO2, ENO3, ENO4, ENOSF1, ETNPPL, F7BNB2, FAHD1, FASN, FECH,
FTCD, GAD1, GAD2, GADL1, GATD1, GGACT, GGCT, GGCX, GLO1, GMDS, GOT1, GUCY1A1, GUCY1A2, GUCY1B1, GUCY2C, GUCY2D, GUCY2F, HACD1, HACD2, HACD3, HACD4, HADHA, HAL, HCCS, HDC,
HMCES, HMGA2, HMGCL, HMGCLL1, HSD17B4, IREB2, KYAT1, KYAT3, L3HYPDH, LOC694593, LOC703026, LOC717142, LOC717718, LOC719662, LTC4S, ME1, MGST2, MGST3, MLYCD, MOCS1, MVD, NAXD, NEIL3, NPR1, NPR2,
NTHL1, ODC1, OGG1, OSGIN1, PAICS, PAM, PARK7, PCBD1, PCBD2, PCK1, PCK2, PDXDC1, PISD, POLG, POLL, POLQ, PTGIS, PTPRG, PTS, RNASE1, RNASET2, RPP14, RPS3, SCLY, SDS,
SDSL, SGPL1, SHMT1, SHMT2, SRR, TBXAS1, TGDS, TKFC, TPI1, UMPS, URAD, UROC1, UROD, UROS, UXS1, XRCC5, XRCC6

Identifier: GO:0016829
Parent terms: is a catalytic activity
Child terms with annotated genes: protoporphyrin ferrochelatase activity (1); carbon-carbon lyase activity (48); carbon-oxygen lyase activity (77); carbon-nitrogen lyase activity (12); carbon-sulfur lyase activity (14); phosphorus-oxygen lyase activity (26); protein-DNA covalent cross-linking activity (1)
